Organism: Homo sapiens
Source: Probes & Drugs

Targets (7):
- NPC1 (NPC intracellular cholesterol transporter 1): biochemical pActivity 5.5
- LEF: biochemical pActivity 4.9
- MAPT (microtubule associated protein tau): biochemical pActivity 4.95
- RAB9A (RAB9A, member RAS oncogene family): biochemical pActivity 5.45
- SMN1 (survival of motor neuron 1, telomeric): biochemical pActivity 4.8
- CASP1 (caspase 1): biochemical pActivity 4.7
- ADORA2A (adenosine A2a receptor): biochemical pActivity 5.66

Compound: PD178018
